Structure: ABarappap
Species: Caenorhabditis elegans
Database: Alliance of Genome Resources curated wild-type expression
Description: embryonic cell
Identifier: WBbt:0006569
Parent terms: is a embryonic cell

Genes expressed here (3):
- egl-18 (Putative transcription factor egl-18): (Nematoda Life Stage, in situ reporter) PMID:11532911
- elt-6 (Transcription factor elt-6): (Nematoda Life Stage, in situ reporter) PMID:11532911
- hlh-2 (Helix-loop-helix protein hlh-2): (Nematoda Life Stage, immunohistochemistry) PMID:9187144
